# SETOPERONE

Organism: Homo sapiens
Source: Probes & Drugs

Targets (7):
- HTR2A (5-hydroxytryptamine receptor 2A): biochemical pActivity 8.64
- ADRA2C (adrenoceptor alpha 2C): biochemical pActivity 7.65
- ADRA1A (adrenoceptor alpha 1A): biochemical pActivity 7.49
- ADRA2A (adrenoceptor alpha 2A): biochemical pActivity 7.05
- ADRA2B (adrenoceptor alpha 2B): biochemical pActivity 7.6
- DRD3 (dopamine receptor D3): biochemical pActivity 6.97
- DRD2 (dopamine receptor D2): biochemical pActivity 7.62
